Relations of Homo sapiens SCN4B in MSigDB transcription factor motif sets, through Pathway Commons

SCN4B has its expression controlled by FOXF2; FOXQ1; GABPB1; MEF2A; OR5I1.